GO term: arsonoacetate metabolic process
Species: Xenopus tropicalis
Database: Gene Ontology annotations
Description: The chemical reactions and pathways involving arsonoacetate, a synthetic, organic compound containing a single arsenic atom. Arsonoacetate and other arsenic containing compounds are used in agricultural applications as animal feed additives, cotton defoliants and post-emergence grass herbicides.
Identifier: GO:0018872
Synonyms: arsonoacetate metabolism
Parent terms: is a xenobiotic metabolic process; is a carboxylic acid metabolic process
Aspect: biological process
Evidence codes: IBA biological aspect of ancestor

Genes annotated directly (2):
- as3mt (arsenite methyltransferase, gene 1): involved in, IBA
- as3mt.2 (arsenite methyltransferase, gene 2): involved in, IBA
